Gene set: Alefacept
Species: Homo sapiens
Database: Harmonizome dataset DrugBank Drug Targets
Link: http://www.drugbank.ca/drugs/DB00092
Set type: drug
Association: protein-drug associations by manual literature curation
Measurement: association by literature curation

Genes (11):
C1QA C1QB C1QC C1R CD2 FCGR1A FCGR2A FCGR2B FCGR2C FCGR3A FCGR3B
